CellMarker Augmented 2021
Organism: Homo sapiens
Source: Enrichr
Each entry lists marker genes of a cell type.

PDPN, FLT4, PROX1, PECAM1, CD34 (Lymphatic Endothelial cell:Lymph Node)
PDPN, FLT4, PROX1, PECAM1, LYVE1 (Lymphatic Endothelial cell:Ovary)
CD2, PTPRC, CD4, CD8A, DNTT, CD14 (Lymphocyte:Bone Marrow)
CD163, IL10, RETNLB, ARG1, MRC1, CCL2 (M2 macrophage:Bone Marrow)
FCGR3A, FCGR2A, FCGR3B, FCGR2B, FCGR2C (Macrophage:Adipose Tissue)
ITGB2, ADGRE1, ARG1, IRF5, MRC1, CD14, ITGAM, CD68 (Macrophage:Bone Marrow)
CSF1R, FCGR3A, CD163, CD14, CD68, LYZ (Macrophage:Peripheral Blood)
CSF1R, CD53, CD163, CD209, AIF1, CD14 (Macrophage:Placenta)
CSF1R, ADGRE1, MRC1, ITGAX, ITGAM, CD68 (Macrophage:Serum)
ADGRE1, CD163, FCGR1A, MRC1, CD14, ITGAM, CD68 (Macrophage:Spleen)
CD2, KIT, IL2RA, ENPP3, FCER1A (Mast cell:Bone Marrow)
PTPRC, CD7, FLT3, MME, IL3RA, CD38, CD34 (Megakaryocyte-erythroid progenitor:Undefined)
ITGA2B, ITGB3, PF4, CD34, GP9 (Megakaryocyte:Peripheral Blood)
ACTA2, PDGFRB, FN1, ITGA8, CD34 (Mesangial cell:Kidney)
ALCAM, CD9, THY1, ICAM1, CD44 (Mesenchymal Progenitor cell:Osteoarthritic Cartilage)
NT5E, PTPRC, ENG, CD34, CD44 (Mesenchymal Stem cell:Amniotic Membrane)
NT5E, ANPEP, ENG, THY1, CD34 (Mesenchymal Stem cell:Embryo)
NT5E, ENG, THY1, CD34, CD44 (Mesenchymal Stem cell:Embryonic Stem Cell)
NT5E, PTPRC, ALCAM, CD14, ENG, THY1, CD34 (Mesenchymal Stem cell:Endometrium)
NGFR, ITGB1, ANPEP, NCAM1, ENG, THY1, CD34, CD44 (Mesenchymal Stem cell:Fat Pad)
PTPRC, BSG, THY1, CD34, CD44 (Mesenchymal Stem cell:Fetal Liver)
NT5E, ENG, THY1, CD34, CD44 (Mesenchymal Stem cell:Foreskin)
NT5E, PTPRC, ALCAM, ENG, THY1, CD44 (Mesenchymal Stem cell:Germ)
ITGB1, NT5E, ALCAM, ITGA5, ENG, THY1, CD44 (Mesenchymal Stem cell:Gingiva)
ITGB1, NT5E, ALCAM, ENG, THY1, CD34, CD44 (Mesenchymal Stem cell:Liver)
PTPRC, ALCAM, ENG, THY1, CD34, CD44 (Mesenchymal Stem cell:Meniscus)
NGFR, NT5E, SUSD2, ALPL, ENG, THY1, CD34, CD44 (Mesenchymal Stromal cell:Adipose Tissue)
ITGB1, NT5E, CD9, CD19, CD14, CD34 (Mesenchymal Stromal cell:Nasal Concha)
ITGB1, NT5E, ENG, THY1, CD44 (Mesenchymal Stromal cell:Skeletal Muscle)
NGFR, NT5E, ENG, THY1, CD44 (Mesenchymal Stromal cell:Umbilical Cord Blood)
CD209, MRC1, SIRPA, ITGAX, CD1C, S100A9, CD1A, S100A8 (Monocyte Derived Dendritic cell:Bone Marrow)
SELPLG, CD163, ICAM4, MT-CO2, MPO, CD14, CD244 (Monocyte:Blood)
NT5E, PTPRC, ENG, THY1, CD34 (Multipotent Mesenchymal Stroma cell:Adipose Tissue)
KIT, NCAM1, KDR, VCAM1, CD34 (Muscle-derived cell:Skeletal Muscle)
CSF3R, ANPEP, LRP1, CSF2RA, CD33, FUT4 (Myeloblast:Germ)
ANPEP, MPO, CD14, CD33, FUT4 (Myeloid cell:Undefined)
FLT1, IL4R, CEACAM8, ITGAM, CD33, FUT4 (Myeloid-derived Suppressor cell:Undefined)
PCNA, ID1, ID3, MYOG, CDK1, TTN, CDC20 (Myoblast:Muscle)
PTPRC, CD4, SELL, CCR7, CD3G, CD3E, CD3D (Naive T cell:Blood)
PTPRC, CD4, CD8B, CD8A, SELL, CD27, CCR7 (Naive T cell:Peripheral Blood)
